Organism: Arabidopsis thaliana
Source: Gene Ontology annotations
Aspect: cellular component
Evidence codes: ISS sequence or structural similarity

Genes annotated directly (1):
- XIF (myosin-like protein XIF): part of, ISS PMID:7811972

GO term: unconventional myosin complex
A portmanteau term for myosins other than myosin II.
Identifier: GO:0016461
Parent terms: is a myosin complex
